# HK2

Organism: Homo sapiens
Source: Harmonizome dataset CCLE Cell Line Gene Expression Profiles
Set type: cell line
Association: gene-cell line associations by differential expression of gene across cell lines
Measurement: gene expression by microarray

An immortalized proximal tubule epithelial cell line from normal adult human kidney. (BRENDA Tissue and Enzyme Source Ontology, BTO_0003575)

High expression (588):
PTCHD1, DRICH1, SDS, SALL1, MIOX, ZNF783, B3GNT4, TPCN1, PTGER2, SBF1, GPR143, ZSCAN1, AMPD2, PTPRS, NPR1, CIMAP1B, TMEM245, ACVR1B, HPN, ENPEP, EVC, PDZK1IP1, TSC22D3, TPRA1, ASAP3,
CPNE7, PDE10A, TEX44, CCDC14, NHLRC4, LRRC8E, AVPR1B, TMEM239, CGNL1, FAM238C, KCNJ15, PGLYRP1, CLCN6, TSSK3, MMP15, SH3BP2, SLN, LRRN4, NLGN2, FRMD1, SLC9A5, LDAF1, ZNF608, DRC10, COBLL1,
HLTF, ARFGAP1, AGPAT4-IT1, LAMC3, TMCO2, TLE1, ZC3H11A, POLL, NR3C2, RNF149, PTGER1, SPEG, GALR3, NPC1, TMEM51, C14orf39, FBXO46, TDRD10, ZNF248, ZBED10P, SLCO4A1, MTHFR, ITPKA, NFKBIZ, PLA1A,
PPRC1, PDZD7, HKDC1, CRISPLD2, ZFR2, SMC1B, CRMA, PPP2R5A, PPP1R3B, FNIP2, LOC100128653, HSF4, CEP250, MT1X, TNFSF9, SLITRK4, ZNF587, PTPN3, ZCWPW1, PPM1B, SLC2A2, KCNK3, DKFZp451B082, GLB1, MIR1-1HG,
CDK10, ASIC1, MLN, KIAA0319L, CCNP, GCGR, ANKRD24, ZDHHC7, MICB, ZFYVE27, ADAMTS13, CDKL2, CYP2A7, OPN4, LRRC43, KCNIP3, CFAP46, WFIKKN1, ADGRB1, ESPNL, NUP214, LOC100506679, SLC35E2A, LAPTM4B, ARL4C,
IRGC, TRPC1, PRR35, PERM1, TMEM9, DTX2P1-UPK3BP1-PMS2P11, MMD, FPR1, SIK1, PRSS36, CYS1, PLIN5, LOC339807, FUCA1, BICC1, EXOC3L1, PSAP, LLGL1, ALX4, LAMB1, GRN, STAG3, TNFSF10, CPD, SPRN,
MT1F, SUPT5H, LTBP4, PODXL2, LARGE1, PTGDS, MRGPRG-AS1, SCARF1, PDX1, KCNJ16, PAN2, LINGO3, SPP1, ACSS2, TIMD4, SLC30A2, HLF, OR52D1, LY6G6F, TMEM74B, CACFD1, FHOD1, ZNF865, MT4, DSCAML1,
SLC5A8, RPRD1B, SKIC2, STK32B, AHCTF1, ATP6V0D2, SIRT6, PRSS53, GAS8-AS1, TRIM56, CUL9, TSPYL3, CIB4, OR10J1, COX6A2, MEIS3, NEU1, WDR86, HIF1A, DNMT3B, CHRDL1, GALNT14, DDIT3, DAO, GPR61,
NLRP13, HDAC10, ADCY8, UNC5CL, SHE, ZFP36L1, PIANP, LZTS2, CORO6, TMEM120B, EREG, FAM50A, VKORC1, HNRNPU, COX4I2, ZNF805, DCDC2, WDR19, GPR62, ARR3, SPDYA, ASB10, TMEM59L, MGC34800, LOC375196,
ZNF212, ARL13B, GRM4, CACNA1H, DNAJB11, LGMN, HSP90B1, CXCR1, TRIM46, PTPRE, MCU, CYMP, RBCK1, HYAL2, CPM, NAT14, EZH1, TEX22, HTT, SLC26A6, CYRIA, PPP1R26, OSTM1-AS1, CYP4A11, SLC22A31,
MZF1, TMEM190, ZDHHC8, MIP, MLNR, NMRK2, LOC255654, SLC35F5, FNBP1L, KCNC3, LINC02210, APOA4, OXER1, IGFN1, TMEM68, SNORA25, CKLF, IFT80, PDIA6, JADE1, UPB1, LOC100506124, MYL3, KCNG2, CHERP,
LOC100130950, ACTL7B, CRELD1, PLIN4, LRRC20, CRYGS, KYAT1, FASN, WDR27, LOC100505515, OR2C1, TXNDC12, TEX19, TMEM42, SLC6A17, LOC100128374, ZNF444, LOC284600, INTS3, ATXN7L3, NPIPB15, ZNF419, CST11, CD209, MMS19,
LPP, NXNL1, PER1, KIAA0513, SERPINF2, PNRC1, IGF2R, PPP1R15B, ACMSD, TCAM1P, TMEM39A, CA7, ARHGEF16, MYH7B, WDR13, NR5A1, GJC2, WDR11, KCTD19, HCRTR1, NFE2L1, TMEM174, INTU, RNF151, ACIN1,
TPSAB1, ADAMTS3, LAMP2, MSS51, CLASP1, FGFR1, ADORA2A-AS1, BMP10, LOC100130691, STK11, GCNA, CCDC197, MGC15885, TMED1, GAA, RHD, KRABD3, RAI1, SCCPDH, DNM1, KLK14, TINAG, C2CD4C, PLCB4, OCIAD2,
MYO9A, NHS, FHL2, MANBA, SYCP2, KHDC3L, FHDC1, TNIP2, P3H3, LIPG, PDGFB, ZNF710, ZBTB22, ITGB3, LOC145694, SLC2A11, GHRLOS, LAMC1, UVSSA, KCNS3, P2RX4, AWAT1, DZIP1L, SLCO4C1, CPNE1,
CAHM, MMP24, XIRP1, CHRNG, TGIF1, DSCR10, CRYBA4, ZNF446, KCNS1, SLC6A15, LINC00685, KIFC3, AIF1L, ZNF414, OTUD3, MMP11, CDH16, OR3A1, MYBPC3, PKD2L1, MOGAT2, MESP2, ARSL, MRNIP, EPHB1,
TAB1, TTLL9, EPO, CRIPAK, RRAD, H3-4, STAT4, YEATS2, DNAAF8, SPNS2, ZNF605, PTPDC1, LOC340107, RPL13A, PAX8, SUN5, MAP3K12, PROS1, HLA-DMB, CFAP221, NOXA1, ARSA, DKKL1, ZAN, MYH7,
TUBGCP6, PLD2, TBC1D26, MLXIPL, ASB15, VWA7, SEMA6B, C16orf86, HCG4B, THBS3, CLDN12, ME3, SH2D6, TEX13B, C16orf78, FAM20C, PDP2, KMT5C, TNFRSF14, SLC17A3, DUSP5, PIRT, LMX1B, QSOX2, EVX1,
IP6K3, MIIP, LOC100506371, NRIP1, NEUROG1, HMGCL, BTAF1, MAP3K10, MPV17L, PLLP, ADAMTS12, SHISA9, KRT74, ADIG, MAPK4, TDRD9, CEBPB, NHERF4, PGBDF, TAF12, BCO2, LCNL1, TMEM205, APLP2, WSB1,
PWWP2B, IRX4, INTS1, KCNA7, FAS-AS1, SLC38A11, WFDC3, ARHGEF10L, C1QTNF9, LMAN1L, THOC2, RBM39, B3GNT6, TMEM192, ARVCF, GTF2IRD1, CSDC2, WDR81, LINC00574, KLF14, CARTPT, ADAMTS9-AS2, SEMA6C, FLT4, SULT1C2,
ZNF667, KCNK7, SFI1, HRH2, CYP1A2, LOC284395, H1-7, OGDHL, GPR173, PAPLN, SGSM1, GOLGA3, PIGL, ALPK1, SPACA6, GFRA1, SCNN1A, ZHX3, PBX4, PITX3, PRLH, SLC25A37, PIGU, PCED1A, TCN2,
SYT15, LCOR, ACP4, NPM2, OR2B3, LOC284080, LOC100507311, OR3A2, SNAPC1, SLC17A1, OBSCN, ACTN3, TBC1D20, DSCR4, CLSTN1, PTPRJ, EXD3, SLC6A8, LOC729173, ASMTL-AS1, ARRDC1-AS1, HEPACAM, ICAM5, FAM99B, KREMEN2,
PNCK, FKBP10, DDX31, DCDC2B, OMP, B3GAT1, GTF2E1, LHX5, ARHGAP6, DEFB1, ITGAV, RAX, TM4SF18, CCDC60, PIGA, MEX3D, VPS9D1, SLFNL1, IL27, C3, AKR1B1, LOC152225, MORN1, FAM193A, SSTR3,
TSPAN16, MKNK2, HSPA12A, CCR9, BCHE, TACR2, ZNF541, ZFP64, TMEM35B, NUFIP2, KLHL35, ODF1, USP45

Low expression (556):
SS18, SF3B4, IDH3A, SMC5, MED19, MTFMT, LLPH, SFRP4, LARP4, MPC1, AGO1, EIF1AD, MTCH2, SKIC8, MOCS2, INO80E, ISG20L2, TMEM126A, DCTN5, MRPL49, FKBP2, CLTB, H2BC7, DNAL1, SUGT1,
ZDHHC11, ATP5F1C, TCEANC2, EBNA1BP2, BANF1, RFK, TPM3, CFL1, FXN, DCTN3, NDUFAB1, RNF217-AS1, MRPL35, RBM45, TRIM26, RC3H2, TCP1, VTA1, GNRHR, TRIR, DIS3L, RNASEH2C, PCBD2, SRR, VCF1,
RAB35, CENPS, LEO1, LOC100129361, RABIF, HNRNPUL2, ROCK2, CPSF7, LMBRD2, FKBPL, PMVK, ZNF283, KANSL1-AS1, GMFB, SLC25A51, UBR7, LOC100506172, THTPA, H2BC5, SUMO3, EIF5, GTF2A2, STAM2, SNX31, UBE2D2,
APPL2, SRFBP1, ERAL1, DNAJA1, LRRC57, C8orf33, PYCR3, STARD6, UBXN2A, MEA1, SUV39H2, CLP1, FBXL3, FBXW11, RAP1A, PRPF19, AK3, C9orf85, ARHGDIA, MED21, POLA2, GINS4, SRD5A3, SPCS2, PPP1CA,
PABIR1, RSL1D1, NKAIN2, ISCA1, RHNO1, CAPRIN1, RAD51, RNGTT, SNAP29, COMMD1, TYRP1, TMOD3, STRA13, MTMR2, TIPIN, APC, DLAT, SAP30L, HERC3, KRABD5, GABPA, SLU7, ATF7, ERI3, DIMT1,
ANAPC15, USP19, CPT2, ZBTB26, PSMG1, HNRNPR, TSBP1, NUBP1, BAG1, ARL5B, GCFC2, POMP, IK, ASH2L, DCTPP1, ENY2, TERF2, H1-2, G3BP1, SETMAR, CEP78, OAZ2, EIF4G2, PSMC3, SLC25A25,
AHSA1, LSM1, DHX29, KCTD13, PIN4, MRPL1, ING3, RBM22, LIAT1, DLX2, LOC100506713, ABHD17B, ARL15, GPALPP1, CENPI, INO80C, TNPO1, GTF2H1, PSME3, UBE2Q2, SECISBP2L, ARF3, SRPRA, MEOX2, EPM2A,
LIN37, MFAP3, C15orf40, C9orf40, USP5, YWHAE, QSER1, NIF3L1, PPIL1, RIOK2, TIMM10, GIMAP4, GAB3, SMAD5-AS1, COL6A3, ZNF407, CRIPT, ZNF394, SOS1, MICOS10, EIF3J, ARPC5, YTHDF3, RNASEH2B, MAF1,
LANCL2, FEM1B, LOC90784, CNOT9, ASCC2, TUFM, LSM3, CABLES2, BAG4, WDR41, ABI1, CCDC86, PAK1IP1, MAGOH, POLR3B, RRN3, FCRL4, HIBCH, TRAPPC1, SLC35A4, BLOC1S1, THAP1, SMIM19, AP5M1, DDX3X,
PSMA1, RPP25L, TSLIG2, RNF14, SOX5, ATF7IP, TRMT112, TMEM70, SCN5A, NAPG, PRMT3, PNO1, RBM4B, GTF3A, VPS45, IGLV3-25, EDC3, ATPSCKMT, NDUFA6, VTI1B, C2CD4A, UBE2B, COMMD3, PCIF1, ARIH1,
SNAPC5, NSD1, SCYL2, NUDT15, BCDIN3D, MAP3K20-AS1, PPCDC, MRPS18C, SNORC, PICALM, EXOC7, LOC400620, UBE2Q1, FEN1, SEPHS2, USP51, C1orf50, SMURF2, SLC25A46, SLC35D1, KBTBD4, ITM2A, CCDC89, PHF20L1, ZNF557,
CWC15, SDHD, TRIM23, YAE1, AZIN1, LYRM1, RNF6, LIN7C, SPPL2A, RPL27A, KNL1, ACER3, CDC6, ANKRD12, ILK, CDC42, C11orf87, SERPINB5, GLRX5, PDPK1, APOF, IMMP1L, TMEM223, FBXL17, STK17B,
PLK1, CCDC90B, NOL7, ATF5, KGD4, SAAL1, VDAC3, HAUS2, HTATSF1, RWDD2B, ZFP91, PSMA4, NUP160, RAD18, PSMC4, POLE3, CPT1A, DPPA5, GABRG1, C11orf68, AP3B1, SRSF3, SNIP1, KCNJ2-AS1, SCRN3,
BAD, GET3, LOC100507353, SAP18, MSH3, CNOT3, CHEK1, PHAX, STRN4, MAP3K11, ATM, STEEP1, MRPL57, SLC17A2, ETFRF1, SIN3A, RNF141, MAML2, GDE1, NABP2, CDC40, COMMD9, DUSP28, BTF3, CENPN,
NAA50, H2BC12, SRP19, CRYZL1, CNGA3, PRELID1, VCP, FADD, MAZ, POLR2G, TRAPPC13, CENPL, DCAF17, ABCB10, ETFA, FDX1, BROX, ITGAM, FAF2, PPP1R11, MRM2, COX5A, CBLL1, GPATCH11, ARFIP2,
ICE2, TMEM196, CEP20, FAM204A, ZNF326, EXO1, CDC27, CCDC124, GFM2, MRTO4, KIAA0825, AGGF1, LRRC59, FAHD1, UVRAG, DNAJC3, DNAJC24, C8orf76, DMC1, ACOX1, IL17A, FCF1, KBTBD2, COMMD10, EMC10,
ALG14, C1D, DDIAS, HIGD1A, DMRT1, TCN1, BOLA3, HAT1, COPS6, OSBPL11, ZNF689, CFAP57, KRAS, ZNF235, VPS52, PATL1, H2AX, GNL2, WASHC5, COG7, PPP2R1B, COPS4, CCM2, SUB1, PPP2CA,
EMCN, ZNF207, KCND2, ZNF514, AASDHPPT, UQCC3, PGGT1B, ZDHHC20, PLA2G3, GSPT1, C7orf25, POLR1F, NAPA, CCNE2, ZFR, UBE2F, CDC42SE2, PER2, UTP23, NDUFC2, GEMIN5, ATG10, LNPEP, ZNF2, HSPH1,
CCT5, SLC25A12, AAAS, MYOCD, ZNF252P, CLEC1A, HTN3, PCGF1, ZNF213, RALBP1, NOP14-AS1, LOC100294362, MS4A1, TXNDC15, CAPN1, PEX12, IREB2, DYNC1LI1, ZNF362, MIMS1, THOC7, TIGD6, TEX261, PSMC5, PDSS1,
ZGPAT, RBM42, DTD2, MASTL, NDUFB3, CHAMP1, RAP2A, COL15A1, ANKRD53, CNOT6, EIF3M, DCLRE1C, NSF, RFWD3, CASR, USP38, USP16, TRAV36DV7, ABCA5, TASOR2, KCTD5, SNRNP25, XTBD1, HNRNPUL1, YEATS4,
GINS2, EIF2B1, RALA, CLEC5A, KIF5B, MCF2L2, PARPBP, MAPK9, OR1C1, ETF1, ZNF200, NOPCHAP1, NIP7, TTC1, MMACHC, JAK2, DNAAF5, PSMD12, TXNL1, R3HCC1, RFX3, GALNT1, CHMP5, MRPS6, RASA1,
QTMAN, FBXO3, ZNF385A, ANKRD49, EID1, STATH, FOLH1, RFC3, ZWILCH, SPART-AS1, SPINK5, ZCCHC10, SNRPD1, DBNL, ATG12, TMX2, NET1, KLF10, IGSF5, ASB17, HSPA14, HECW2, SSB, UAP1, PTPMT1,
MED27, MS4A14, BBOX1, LOC388882, MED4, CENPK
